Organism: Sus scrofa
Source: Gene Ontology annotations
Aspect: cellular component
Evidence codes: IBA biological aspect of ancestor; IEA electronic annotation

Genes annotated directly (4):
- PHLDB1 (pleckstrin homology like domain family B member 1): is active in, IBA | located in, IEA
- PHLDB2 (pleckstrin homology like domain family B member 2): is active in, IBA | located in, IEA
- PKD2 (polycystin 2, transient receptor potential cation channel): located in, IEA
- CLASP1 (cytoplasmic linker associated protein 1): is active in, IBA

GO term: basal cortex
The region that lies just beneath the plasma membrane on the basal edge of a cell.
Identifier: GO:0045180
Parent terms: is a cell cortex region; part of basal part of cell
